pyruvate metabolic process
Candida parapsilosis CDC317, Gene Ontology annotations

The chemical reactions and pathways involving pyruvate, 2-oxopropanoate.

Identifier: GO:0006090
Synonyms: pyruvate metabolism
Parent terms: is a monocarboxylic acid metabolic process
Child terms with annotated genes: glycolytic process (6); pyruvate biosynthetic process (1); pyruvate catabolic process (2)
Aspect: biological process
Evidence codes: IEA electronic annotation

Genes annotated directly (2):
- PYC2 (pyruvate carboxylase 2): acts upstream of or within, IEA
- LAT1 (dihydrolipoyllysine-residue acetyltransferase): acts upstream of or within, IEA

Further genes annotated to more specific terms (8):
GLK1, GND1, CDC19, ADH1, CPAR2_212780, GPM2, CPAR2_207000, TPI1
